# Fetallung

Organism: Homo sapiens
Source: Enrichr library Human Gene Atlas
Set type: genes expressed above or below average in a tissue or tissue sample
Resource: http://biogps.org/downloads/

Genes (41):
AGR3, PDGFRA, CEBPD, FAM162B, NYNRIN, CCDC68, ARSI, THBD, FGL1, ICAM1, SPTSSA, PIEZO2, SLC6A14, LEPR, CLDN18, MEOX2, CAVIN2, CALCRL, SFTPB, LAMP3, FOXJ1, RGS8, CYYR1, CCL20, NDNF,
DEFB4A, MOXD1, TCF21, COL21A1, TM4SF1, ELN, TCIM, WSB1, ADGRF5, HIF3A, EMCN, MYL4, ADGRL2, HPGD, MECOM, LYVE1
